hydroxymethylbilane synthase activity
Xenopus laevis, Gene Ontology annotations

Catalysis of the reaction: H2O + 4 porphobilinogen = hydroxymethylbilane + 4 NH4.

Identifier: GO:0004418
Parent terms: is a transferase activity, transferring alkyl or aryl (other than methyl) groups
Aspect: molecular function
Evidence codes: IEA electronic annotation

Genes annotated directly (2):
- hmbs.2.S (hydroxymethylbilane synthase, gene 2 S homeolog): enables, IEA
- hmbs.L (hydroxymethylbilane synthase L homeolog): enables, IEA
